Organism: Saccharomyces cerevisiae
Source: YeastEnrichr library InterPro Domains 2019
Set type: genes whose proteins contain a domain or belong to a family

Genes (12):
- TY2B-B
- TY2B-DR2
- TY2B-LR1
- TY2B-DR1
- TY2B-OR2
- TY2B-GR1
- TY2B-LR2
- TY2B-DR3
- TY2B-C
- TY2B-F
- TY2B-OR1
- TY2B-GR2

Set: GAG-pre-integrase domain
